Organism: Homo sapiens
Source: Gene Ontology annotations
Aspect: biological process
Further genes annotated only to more specific terms: 759
Evidence codes: IBA biological aspect of ancestor; IDA direct assay; IEA electronic annotation; IGI genetic interaction; IMP mutant phenotype; ISS sequence or structural similarity

Genes annotated directly (53):
- MMD2 (monocyte to macrophage differentiation associated 2): involved in, IDA PMID:21968647
- DZIP1L (DAZ interacting zinc finger protein 1 like): involved in, IMP PMID:28530676
- CAMK1 (calcium/calmodulin dependent protein kinase I): involved in, IBA
- FKBP1A (FKBP prolyl isomerase 1A): involved in, IGI with APP (has input APP) PMID:24499793
- TRIM22 (tripartite motif containing 22): involved in, IMP (has input ULK1) PMID:25127057; IBA
- HSP90AB1 (heat shock protein 90 alpha family class B member 1): involved in, ISS (occurs in hippocampal neuron; has input KIF5C; causally upstream of establishment of cell polarity); IEA
- SFN (stratifin): involved in, IMP PMID:29678907
- KHDC3L (KH domain containing 3 like, subcortical maternal complex member): involved in, IMP PMID:31609975; ISS
- TESK1 (testis associated actin remodelling kinase 1): involved in, IEA; ISS (has target end location cytoplasmic vesicle; has target start location cytosol; has input SPRED1) PMID:18216281
- DNAJB6 (DnaJ heat shock protein family (Hsp40) member B6): involved in, IMP (happens during mitochondrial depolarization; has input PRKN) PMID:20889486
- MAP2 (microtubule associated protein 2): involved in, ISS (has input UniProtKB:A0A0G2JXN2; occurs in sensory neuron of dorsal root ganglion; has start location axon initial segment; has target end location axon hillock); ISS (has input TRIM46; occurs in sensory neuron of dorsal root ganglion; has start location axon initial segment; has target end location axon hillock); ISS (has input UniProtKB:Q7TNM2; occurs in sensory neuron of dorsal root ganglion; has start location axon initial segment; has target end location axon hillock); IEA
- INS (insulin): involved in, IDA PMID:14615391
- CASP3 (caspase 3): involved in, IMP PMID:17559062
- GHRH (growth hormone releasing hormone): involved in, IBA
- TRIM46 (tripartite motif containing 46): involved in, ISS (has input MAP2; occurs in sensory neuron of dorsal root ganglion; has start location axon hillock; has target end location axon initial segment); ISS (has input UniProtKB:P20357; occurs in sensory neuron of dorsal root ganglion; has start location axon hillock; has target end location axon initial segment); IEA
- STX10 (syntaxin 10): involved in, IMP PMID:16154903
- DNAJB2 (DnaJ heat shock protein family (Hsp40) member B2): involved in, IMP (happens during mitochondrial depolarization; has input PRKN) PMID:20889486
- DVL3 (dishevelled segment polarity protein 3): involved in, IDA (has input LRRK2) PMID:19625296
- RAB9A (RAB9A, member RAS oncogene family): involved in, IMP (has input LAMP1) PMID:18787122
- DSP (desmoplakin): involved in, ISS; IEA
- TRIM25 (tripartite motif containing 25): involved in, ISS; IEA
- USP8 (ubiquitin specific peptidase 8): involved in, IMP PMID:27302062
- TMEM231 (transmembrane protein 231): involved in, IBA
- PARP1 (poly(ADP-ribose) polymerase 1): acts upstream of or within, IMP PMID:24550317
- KDM1A (lysine demethylase 1A): acts upstream of or within, IMP PMID:24217620
- GSK3B (glycogen synthase kinase 3 beta): involved in, IMP PMID:25733715
- MMD (monocyte to macrophage differentiation associated): involved in, IDA PMID:21968647
- RAB23 (RAB23, member RAS oncogene family): involved in, IMP (has regulation target DRD1; has target end location cilium) PMID:26182404
- PICALM (phosphatidylinositol binding clathrin assembly protein): involved in, IDA PMID:10436022
- MAPK8 (mitogen-activated protein kinase 8): involved in, IDA PMID:20027304
- YWHAG (tyrosine 3-monooxygenase/tryptophan 5-monooxygenase activation protein gamma): involved in, IMP PMID:29678907
- RABGAP1L (RAB GTPase activating protein 1 like): acts upstream of or within, IDA PMID:16923123 | involved in, IBA
- BORA (BORA aurora kinase A activator): involved in, IMP PMID:18521620
- AAK1 (AP2 associated kinase 1): involved in, IDA PMID:18657069
- TPR (translocated promoter region, nuclear basket protein): involved in, IMP (has input MAD2L1; has end location nuclear pore nuclear basket; has input MAD1L1; has end location nuclear pore nuclear basket; has input MAD1L1) PMID:18981471
- DVL1 (dishevelled segment polarity protein 1): involved in, IDA (has input LRRK2) PMID:19625296
- STX6 (syntaxin 6): involved in, IMP PMID:16154903
- TRIM67 (tripartite motif containing 67): involved in, ISS (has input MAP2; occurs in sensory neuron of dorsal root ganglion; has start location axon hillock; has target end location axon initial segment)
- TRIM5 (tripartite motif containing 5): involved in, IMP (has input ULK1) PMID:25127057; IBA
- HSP90AA1 (heat shock protein 90 alpha family class A member 1): involved in, ISS (occurs in hippocampal neuron; has input KIF5C; causally upstream of establishment of cell polarity); IEA
- NKX3-1 (NK3 homeobox 1): involved in, IMP (has input ATM; happens during DNA damage response; has input ATR; happens during DNA damage response; has input H2AX) PMID:20395202
- PLEKHM2 (pleckstrin homology and RUN domain containing M2): involved in, IMP (has input LAMP1) PMID:18787122; IBA
- ADCYAP1 (adenylate cyclase activating polypeptide 1): involved in, IDA PMID:9603988; IBA; IEA
- RSL1D1 (ribosomal L1 domain containing 1): acts upstream of or within, IMP PMID:17158916
- ITGB3 (integrin subunit beta 3): involved in, ISS; IEA
- UFL1 (UFM1 specific ligase 1): acts upstream of or within, IMP PMID:20531390
- VIP (vasoactive intestinal peptide): involved in, IDA PMID:9603988; IBA; IEA
- PPM1F (protein phosphatase, Mg2+/Mn2+ dependent 1F): involved in, IMP (has end location cell-cell junction; has input CDH2; has end location cell-cell junction; has input CTNNB1) PMID:24338362
- CSNK1E (casein kinase 1 epsilon): involved in, IDA (has input DVL2) PMID:17244647; IEA
- DSG2 (desmoglein 2): involved in, IMP PMID:26918609
- RAB14 (RAB14, member RAS oncogene family): involved in, IDA PMID:22595670
- TRIM17 (tripartite motif containing 17): involved in, IMP (has input ULK1) PMID:25127057
- VPS4A (vacuolar protein sorting 4 homolog A): involved in, IMP (has input MVB12A; has input TSG101) PMID:18005716

Genes annotated directly: involved in, ISS (8):
FBXW7, INPPL1, KRT5, NLRP5, OOEP, RACK1, SLC26A4, WDPCP

Genes annotated directly: involved in, IEA (10):
BMPER, CELSR2, C9orf72, GDI2, CEP120, DLG1, SWAP70, PTCH1, GDI1, RAB8A

Complexes and other annotated entities (1):
- Amyloid-beta protein 42 oligomeric complex: involved in, IDA (occurs in hippocampal neuron; has input ARC; has target end location dendritic spine) PMID:15537891; IDA (has input PRNP; has input LRP1) PMID:23386614; IDA (occurs in hippocampal neuron; has input EPHA4; has target start location dendritic spine; has target end location dendritic shaft; occurs in hippocampal formation) PMID:24658113

GO term: regulation of protein localization
Any process that modulates the frequency, rate or extent of any process in which a protein is transported to, or maintained in, a specific location.
Identifier: GO:0032880
Synonyms: regulation of cellular protein localisation; regulation of cellular protein localization; regulation of protein localisation
Parent terms: is a regulation of localization
Regulates: regulates intracellular protein localization
Child terms with annotated genes: regulation of establishment of protein localization (432); regulation of protein localization to lysosome (5); regulation of protein localization to cell-cell junction (6); regulation of protein localization to nucleus (126); regulation of protein localization to spindle pole body (1); regulation of protein localization to synapse (27); regulation of protein localization to microtubule (5); regulation of protein localization to cilium (13); regulation of protein localization to mitochondrion (52); negative regulation of protein localization (199); positive regulation of protein localization (454); regulation of protein localization to cell periphery (151); regulation of protein localization to centrosome (12); regulation of protein localization to chromosome, telomeric region (4); regulation of protein localization to phagocytic vesicle (2); regulation of protein localization to kinetochore (2); regulation of protein localization to membrane (171); regulation of protein localization to endoplasmic reticulum (5); regulation of protein localization to chromatin (14); regulation of protein localization to endosome (14); regulation of protein localization to cell leading edge (3); regulation of protein localization to cell surface (37)
